Gene list: PC(18:3(9Z,12Z,15Z)/14:1(9Z))
Species: Homo sapiens
Database: Harmonizome dataset HMDB Metabolites of Enzymes
Link: http://www.hmdb.ca/metabolites/HMDB08197
Set type: metabolite
Association: protein-metabolite associations by manual literature curation
Measurement: association by literature curation

Genes (77):
PCYT1A SGMS2 CHPT1 PLCD3 PLSCR5 PLA2G4D PLA2G12A PLA2G2F ATP9A ATP11C PLD6 BDH1 PLSCR2 PITPNM1 PLA2G2E LCAT CEPT1 SGMS1 PLA2G4E PEMT CLC PLA2G1B ATP8A1 CHKA ATP10A
APOA5 ARFGAP1 LYPLA1 PTDSS1 LPCAT1 PEBP4 PLA2G15 PLA2G4F PLA2G3 PLSCR1 ATP8B2 MOGAT2 PLA2G4B PLSCR4 LYPLA2 PCTP LPCAT3 PLTP SCGB1A1 ATP8A2 PNPLA6 PLA2G4A ATP10D PLA2G10 PLA2G12B
PEBP1 PITPNM3 ATP10B PLB1 PLA2G4C ATP8B1 ATP11A PITPNM2 ATP8B4 ABCB4 PLA2G6 PLD2 PLD4 LPCAT2 PCYT1B PLA2G2A PLSCR3 PITPNA ATP8B3 PLA2G5 ATP11B PLA2G2C LRAT PITPNB PLD3
PLA2G2D PLD1
